Set: PBMC-L3-CD4+ Effector Memory T 4
Species: Homo sapiens
Database: Enrichr library Azimuth 2023
Set type: marker genes of a cell type
Resource: https://azimuth.hubmapconsortium.org/

Genes (9):
- CD244 (CD244 molecule)
- CD40LG (CD40 ligand)
- DPP4 (dipeptidyl peptidase 4)
- IL7R (interleukin 7 receptor)
- KDF1 (keratinocyte differentiation factor 1)
- KLRB1 (killer cell lectin like receptor B1)
- ODF2L (outer dense fiber of sperm tails 2 like)
- SLC4A4 (solute carrier family 4 member 4)
- TMIGD2 (transmembrane and immunoglobulin domain containing 2)
